pattern specification process
Drosophila melanogaster, Gene Ontology annotations

Any developmental process that results in the creation of defined areas or spaces within an organism to which cells respond and eventually are instructed to differentiate.

Identifier: GO:0007389
Parent terms: is a multicellular organismal process; part of multicellular organism development
Child terms with annotated genes: regionalization (500); segment specification (36); axis specification (192); specification of symmetry (24); embryonic pattern specification (201); ommatidial rotation (32); imaginal disc lineage restriction (6); head segmentation (21); cell fate commitment involved in pattern specification (36); intracellular mRNA localization involved in pattern specification process (47); specification of axis polarity (8)
Aspect: biological process
Further genes annotated only to more specific terms: 516
Evidence codes: IBA biological aspect of ancestor; IEA electronic annotation; IMP mutant phenotype; NAS non-traceable author statement

Genes annotated directly (8):
- app (approximated): involved in, IMP
- fng (fringe): involved in, IEA
- ems (empty spiracles): involved in, NAS PMID:15266339
- oc (ocelliless): involved in, NAS PMID:15266339
- sog (short gastrulation): involved in, IEA
- odd (odd skipped): involved in, IMP PMID:21693522
- ind (intermediate neuroblasts defective): involved in, NAS PMID:15266339
- Dr (Drop): involved in, NAS PMID:15266339

Genes annotated directly: involved in, IBA (4):
- smo (smoothened)
- crm (cramped)
- Apc (APC-like)
- Apc2 (Adenomatous polyposis coli 2)
